Organism: Drosophila melanogaster
Source: FlyEnrichr library GO Biological Process GeneRIF Predicted zscore
Set type: genes predicted for the term from their co-expression with genes already linked to it

Genes (70):
Aldh, if, Dab, ACC, Gba1b, Mhcl, Ncc69, Idh, Gpdh1, Lk6, ltl, fbl, dsb, dnr1, speck, nec, Iris, Apoltp, D2hgdh, jar, siz, Tg, Nep4, whd, mxt,
tn, stmA, mAcon1, sls, HDAC6, SPE, GluRIIA, Adh, PKD, Nha2, Rim2, CrzR, Marf, Alas, Pi4KIIIalpha, svp, CLIP-190, Indy, syd, Sap-r, eas, cry, Spn42Dd, Men, Acsl,
Desat1, Amph, anchor, pug, Dif, shot, beta-Spec, Gk1, t, AkhR, Lpin, tsl, modSP, tim, mino, Wdr62, PGRP-LC, Idgf4, LpR1, LpR2

Gene set: oligosaccharide biosynthetic process (GO:0009312)
